Organism: Homo sapiens
Source: Harmonizome dataset Pathway Commons Protein-Protein Interactions
Set type: interacting protein
Association: protein-protein associations from low-throughput or high-throughput protein-protein interaction data
Measurement: association by data aggregation

Genes (2):
CRK, OSGEP

Gene set: OPTC
opticin. Opticin belongs to class III of the small leucine-rich repeat protein (SLRP) family. Members of this family are typically associated with the extracellular matrix. Opticin is present in significant quantities in the vitreous of the eye and also localizes to the cornea, iris, ciliary body, optic nerve, choroid, retina, and fetal liver. Opticin may noncovalently bind collagen fibrils and regulate fibril morphology, spacing, and organization. The opticin gene is mapped to a region of chromosome 1 that is associated with the inherited eye diseases age-related macular degeneration (AMD) and posterior column ataxia with retinosa pigmentosa (AXPC1). [provided by RefSeq, Jul 2008] (NCBI Entrez Gene Database, 26254)
Link: http://www.ncbi.nlm.nih.gov/gene/26254
